PMC3985196-317853.f1.pdf-32-ZNF823 ZNF823
Homo sapiens, Enrichr library Rummagene transcription factors

Study: PMC3985196
Set type: gene sets mined from supplementary tables of open-access papers
Resource: https://rummagene.com/

Genes (38):
- SUCLG1 (succinate-CoA ligase GDP/ADP-forming subunit alpha)
- OXTR (oxytocin receptor)
- WSCD1 (WSC domain sialate O sulfotransferase 1)
- LAMA2 (laminin subunit alpha 2)
- SNAPC5 (small nuclear RNA activating complex polypeptide 5)
- SNX29 (sorting nexin 29)
- NCAM2 (neural cell adhesion molecule 2)
- CXCL6 (C-X-C motif chemokine ligand 6)
- NEMP1 (nuclear envelope integral membrane protein 1)
- NCAPG2 (non-SMC condensin II complex subunit G2)
- TAS2R42 (taste 2 receptor member 42)
- CDC6 (cell division cycle 6)
- ATAD2 (ATPase family AAA domain containing 2)
- DOCK10 (dedicator of cytokinesis 10)
- TRIM24 (tripartite motif containing 24)
- CCNA2 (cyclin A2)
- AASS (aminoadipate-semialdehyde synthase)
- GPSM2 (G protein signaling modulator 2)
- CCP110 (centriolar coiled-coil protein 110)
- UCP2 (uncoupling protein 2)
- TPMT (thiopurine S-methyltransferase)
- LUM (lumican)
- CRLF2 (cytokine receptor like factor 2)
- PSMB9 (proteasome 20S subunit beta 9)
- FANCI (FA complementation group I)
- SMC4 (structural maintenance of chromosomes 4)
- LRRC8C (leucine rich repeat containing 8 VRAC subunit C)
- CXCL5 (C-X-C motif chemokine ligand 5)
- ARRB1 (arrestin beta 1)
- LARGE1 (LARGE xylosyl- and glucuronyltransferase 1)
- CDK2 (cyclin dependent kinase 2)
- CCDC18 (coiled-coil domain containing 18)
- CPED1 (cadherin like and PC-esterase domain containing 1)
- CHPT1 (choline phosphotransferase 1)
- SNX29P2 (sorting nexin 29 pseudogene 2)
- RACGAP1 (Rac GTPase activating protein 1)
- ZDHHC2 (zDHHC palmitoyltransferase 2)
- NCAPH (non-SMC condensin I complex subunit H)
